glycogen storage disease IXC
Homo sapiens, Alliance of Genome Resources disease annotations

A glycogen storage disease IX characterized by autosomal recessive inheritance of hepatomegaly, hypotonia, growth retardation, and liver dysfunction with onset in childhood and improvement of symptoms with age that has material basis in homozygous and compound heterozygous mutation in the PHKG2 gene on chromosome 16p11.

Identifier: DOID:0111043
Synonyms: glycogenosis type 9C; glycogenosis type IXc; glycogen storage disease type 9C; glycogen storage disease type IXc; GSD9C; GSD IXC
Parent terms: is a glycogen storage disease IX; is a autosomal recessive disease
Evidence codes: IAGP association of genotype and phenotype

Associated genes (1):
- PHKG2 (phosphorylase kinase catalytic subunit gamma 2): implicated, IAGP
